CCHCR1 (Homo sapiens): relations recorded in curated interaction databases

CCHCR1 interacts with ABI1 (IntAct/BioGRID) [PMID 32296183]; ABI2 (IntAct/BioGRID) [PMID 25416956, 29892012, 32296183]; AIRIM (IntAct/BioGRID) [PMID 32296183]; AKAP9 (DIP) [PMID 26297806]; ALAS1 (IntAct/BioGRID) [PMID 25416956]; AMOTL2 (IntAct/BioGRID) [PMID 25416956, 29892012, 32296183]; ANKRD11 (IntAct/BioGRID) [PMID 32296183]; APP (IntAct/BioGRID) [PMID 25959826]; ATG16L1 (BioGRID) [PMID 33961781]; ATG5 (IntAct/BioGRID) [PMID 25416956, 29892012, 31515488, 32296183]; BFSP1 (IntAct/BioGRID) [PMID 32296183]; BICD2 (IntAct/BioGRID) [PMID 32296183]; BLOC1S2 (IntAct/BioGRID) [PMID 32296183]; BLOC1S6 (IntAct/BioGRID) [PMID 25416956]; BMAL1 (IntAct/BioGRID) [PMID 27173435]; BMI1 (IntAct/BioGRID) [PMID 34316702]; BORCS6 (IntAct/BioGRID) [PMID 32296183, 33961781, 34079125]; BRD4 (IntAct) [PMID 18305892]; C1orf94 (IntAct/BioGRID) [PMID 25416956, 29892012]; CARD9 (IntAct/BioGRID) [PMID 25416956, 29892012]; CAVIN1 (IntAct/BioGRID) [PMID 27173435]; CBY2 (IntAct/BioGRID) [PMID 27107012, 32296183]; CCDC102B (IntAct/BioGRID) [PMID 25416956, 29892012, 32296183]; CCDC13 (IntAct/BioGRID) [PMID 32296183]; CCDC136 (IntAct/BioGRID) [PMID 25416956, 29892012, 32296183].
CCHCR1 interacts with CCDC183 (IntAct/BioGRID) [PMID 26186194, 28514442, 33961781]; CCDC197 (IntAct/BioGRID) [PMID 32296183]; CCDC33 (BioGRID) [PMID 32296183]; CCDC88B (IntAct/BioGRID) [PMID 32296183]; CCDC93 (IntAct/BioGRID) [PMID 27173435]; CCNC (IntAct/BioGRID) [PMID 32296183]; CDC37 (IntAct/BioGRID) [PMID 32296183]; CDK5RAP2 (IntAct/DIP) [PMID 26297806]; CDR2 (IntAct/BioGRID) [PMID 25416956, 29892012, 32296183]; CDR2L (IntAct/BioGRID) [PMID 32296183]; CDSN (BioGRID) [PMID 32296183]; CEP131 (DIP) [PMID 26297806]; CEP135 (BioGRID) [PMID 34079125]; CEP152 (IntAct/DIP) [PMID 26297806]; CEP170 (DIP) [PMID 26297806]; CEP250 (DIP) [PMID 26297806]; CEP43 (IntAct/BioGRID) [PMID 26496610]; CEP55 (IntAct/BioGRID) [PMID 25416956, 29892012, 32296183]; CEP57 (IntAct/BioGRID) [PMID 32296183]; CEP63 (IntAct/BioGRID) [PMID 32296183]; CEP70 (IntAct) [PMID 30886144]; CEP72 (DIP) [PMID 26297806]; CETN1 (IntAct/BioGRID) [PMID 28514442, 33961781]; CETN2 (BioGRID) [PMID 35271311]; CFAP53 (IntAct/BioGRID) [PMID 32296183].
CCHCR1 interacts with CIMIP4 (IntAct/BioGRID) [PMID 32296183]; CLOCK (IntAct/BioGRID) [PMID 27173435]; CNN1 (IntAct/BioGRID) [PMID 27107012]; CNOT2 (IntAct/BioGRID) [PMID 32296183]; COG6 (IntAct/BioGRID) [PMID 27107012, 28514442, 32296183, 33961781]; COG7 (BioGRID) [PMID 33961781]; CRACR2A (IntAct/BioGRID) [PMID 32296183]; CROCC (DIP) [PMID 26297806]; CSNK2A2 (IntAct/BioGRID) [PMID 26496610]; CTAG1A (IntAct/BioGRID) [PMID 32296183]; CTAG1B (IntAct/BioGRID) [PMID 32296183]; DEUP1 (IntAct/BioGRID) [PMID 24613305, 32296183]; DHPS (BioGRID) [PMID 33961781]; DISC1 (IntAct/BioGRID) [PMID 32296183]; DMAP1 (IntAct/BioGRID) [PMID 32296183]; DTNB (IntAct/BioGRID) [PMID 30886144, 32296183]; DTNBP1 (IntAct/BioGRID) [PMID 25416956, 26186194, 28514442, 33961781]; DYDC1 (IntAct/BioGRID) [PMID 32296183]; DZIP3 (IntAct/BioGRID) [PMID 27173435]; EFHC2 (IntAct/BioGRID) [PMID 25416956, 29892012, 32296183]; EIPR1 (IntAct/BioGRID) [PMID 27173435]; EXOC1 (IntAct/BioGRID) [PMID 28514442, 32296183, 33961781]; EXOC4 (IntAct/BioGRID) [PMID 32296183]; EXOC7 (IntAct/BioGRID) [PMID 32296183]; EXOC8 (IntAct/BioGRID) [PMID 32296183].
CCHCR1 interacts with FANCG (IntAct) [PMID 32296183]; FCHSD2 (IntAct) [PMID 32296183]; FGFR1OP2 (BioGRID) [PMID 33961781]; FSD2 (IntAct/BioGRID) [PMID 25416956, 29892012, 32296183]; GAS8 (IntAct/BioGRID) [PMID 32296183]; GIT2 (IntAct/BioGRID) [PMID 27173435]; GLRX3 (IntAct/BioGRID) [PMID 27107012]; GNG13 (IntAct/BioGRID) [PMID 32296183]; GOLGA2 (IntAct/BioGRID) [PMID 25416956, 27107012, 29892012, 32296183]; GOLGA5 (IntAct/BioGRID) [PMID 27173435]; GOLGA6L9 (IntAct/BioGRID) [PMID 32296183]; GRAP2 (IntAct/BioGRID) [PMID 27107012]; GRIPAP1 (IntAct/BioGRID) [PMID 27173435]; HAUS1 (IntAct/BioGRID) [PMID 25416956, 29892012, 32296183]; HAUS6 (IntAct/BioGRID) [PMID 27173435]; HAUS8 (IntAct/BioGRID) [PMID 32296183]; HDDC3 (IntAct/BioGRID) [PMID 32296183]; HGFAC (IntAct/BioGRID) [PMID 32296183]; HMG20A (IntAct/BioGRID) [PMID 27173435]; HMGXB4 (IntAct) [PMID 32296183]; HOMEZ (BioGRID) [PMID 32296183]; HSBP1 (IntAct/BioGRID) [PMID 25416956, 29892012, 32296183, 33961781]; HSF2BP (IntAct/BioGRID) [PMID 32296183]; HSPB1 (IntAct/BioGRID) [PMID 25277244]; IFT20 (IntAct/BioGRID) [PMID 32296183].
CCHCR1 interacts with IKBKG (BioGRID) [PMID 21988832]; IKZF3 (IntAct/BioGRID) [PMID 32296183]; ING5 (IntAct/BioGRID) [PMID 32296183]; IQCC (IntAct/BioGRID) [PMID 28514442, 32296183, 33961781]; KIAA0753 (IntAct/BioGRID) [PMID 32296183]; KIAA1328 (IntAct) [PMID 32296183]; KIFC3 (IntAct/BioGRID) [PMID 30886144, 32296183]; KRT13 (IntAct/BioGRID) [PMID 25416956, 29892012]; KRT15 (IntAct/BioGRID) [PMID 25416956, 29892012, 32296183]; KRT16 (IntAct/BioGRID) [PMID 32296183]; KRT18 (IntAct/BioGRID) [PMID 32296183]; KRT19 (IntAct/BioGRID) [PMID 32296183, 34079125]; KRT24 (IntAct/BioGRID) [PMID 32296183]; KRT27 (IntAct/BioGRID) [PMID 32296183]; KRT31 (IntAct/BioGRID) [PMID 25416956, 29892012, 32296183]; KRT34 (IntAct/BioGRID) [PMID 32296183]; KRT35 (IntAct/BioGRID) [PMID 32296183]; KRT36 (IntAct/BioGRID) [PMID 32296183]; KRT38 (BioGRID) [PMID 33961781]; KRT40 (IntAct/BioGRID) [PMID 25416956, 29892012, 32296183, 33961781]; KRT75 (IntAct/BioGRID) [PMID 32296183]; KXD1 (BioGRID) [PMID 33961781]; LENG1 (IntAct/BioGRID) [PMID 32296183]; LHX8 (IntAct/BioGRID) [PMID 32296183]; LTBR (IntAct/BioGRID) [PMID 26186194, 28514442, 33961781].
CCHCR1 interacts with LURAP1 (BioGRID) [PMID 33961781]; LZTS1 (IntAct/BioGRID) [PMID 32296183]; MAD1L1 (IntAct/BioGRID) [PMID 25416956, 29892012, 32296183]; MAGEA10 (IntAct/BioGRID) [PMID 26186194, 28514442, 33961781]; MAX (IntAct/BioGRID) [PMID 27173435]; MBD3 (IntAct/BioGRID) [PMID 32296183]; MCRS1 (IntAct/BioGRID) [PMID 32296183]; MED4 (IntAct/BioGRID) [PMID 25416956, 29892012, 32296183]; MIA2 (IntAct/BioGRID) [PMID 25416956, 29892012]; MICAL3 (IntAct) [PMID 27528609]; MID2 (IntAct/BioGRID) [PMID 25416956, 29892012, 32296183]; MRFAP1L1 (BioGRID) [PMID 33961781]; MTUS2 (IntAct/BioGRID) [PMID 25416956, 29892012, 32296183]; NAB2 (IntAct/BioGRID) [PMID 25416956]; NCKAP5L (IntAct/BioGRID) [PMID 27173435]; NDC80 (IntAct/BioGRID) [PMID 25416956, 29892012, 32296183, 34079125]; NDEL1 (IntAct/BioGRID) [PMID 25416956, 28514442, 29892012]; NEFM (IntAct/BioGRID) [PMID 28514442]; NFKBID (IntAct/BioGRID) [PMID 32296183]; NIN (BioGRID) [PMID 28718761]; NINL (IntAct/BioGRID) [PMID 25416956, 26638075, 28718761]; NME7 (IntAct/BioGRID) [PMID 25416956, 29892012, 32296183]; NTAQ1 (IntAct/BioGRID) [PMID 32296183]; NUF2 (IntAct/BioGRID) [PMID 27173435]; NUP54 (IntAct/BioGRID) [PMID 32296183].
CCHCR1 interacts with NUP62 (IntAct/BioGRID) [PMID 25416956, 29892012, 32296183, 33961781]; NUTM1 (IntAct/BioGRID) [PMID 25416956, 29892012]; OIP5 (IntAct/BioGRID) [PMID 27173435, 32296183]; PCM1 (IntAct/DIP/BioGRID) [PMID 26297806, 27107012, 32296183, 34079125]; PCNT (DIP) [PMID 26297806]; PFDN6 (IntAct/BioGRID) [PMID 32296183]; PHF21A (IntAct/BioGRID) [PMID 27173435]; PHLDB3 (IntAct/BioGRID) [PMID 27173435]; PIAS2 (IntAct/BioGRID) [PMID 25416956]; PIBF1 (BioGRID) [PMID 32296183]; PIP (BioGRID) [PMID 33961781]; PKN3 (IntAct/BioGRID) [PMID 27173435]; PKP2 (IntAct/BioGRID) [PMID 32296183]; PLEKHA7 (IntAct/BioGRID) [PMID 32296183]; POLD2 (BioGRID) [PMID 21988832]; POLR2C (BioGRID/HPRD) [PMID 16141233]; POU6F2 (IntAct/BioGRID) [PMID 32296183]; PPP1R13B (IntAct/BioGRID) [PMID 32296183]; PPP2R5D (IntAct/BioGRID) [PMID 26496610]; PRDM6 (IntAct/BioGRID) [PMID 32296183]; PRKCG (IntAct/BioGRID/HPRD) [PMID 16713569]; PROSER3 (IntAct/BioGRID) [PMID 32296183]; PSMD9 (IntAct/BioGRID) [PMID 27173435]; RABEP1 (IntAct/BioGRID) [PMID 27173435]; RABGAP1L (IntAct/BioGRID) [PMID 27173435].
CCHCR1 interacts with RABGEF1 (IntAct/BioGRID) [PMID 27173435, 32296183]; RALBP1 (IntAct/BioGRID) [PMID 32296183]; RBM17 (IntAct/BioGRID) [PMID 25416956, 29892012, 31515488, 32296183]; RBM41 (IntAct/BioGRID) [PMID 32296183]; RCOR1 (IntAct/BioGRID) [PMID 27173435]; RCOR3 (IntAct/BioGRID) [PMID 32296183]; RET (BioGRID) [PMID 27107012, 32296183, 34079125]; RINT1 (IntAct/BioGRID) [PMID 32296183]; RPRD1A (IntAct/BioGRID) [PMID 27173435]; RUSC1 (IntAct/BioGRID) [PMID 32296183]; RYBP (IntAct) [PMID 34316702]; SAMD11 (IntAct/BioGRID) [PMID 32296183]; SAT1 (IntAct/BioGRID) [PMID 25416956, 29892012, 32296183]; SCOC (IntAct/BioGRID) [PMID 28514442, 33961781]; SKA1 (IntAct/BioGRID) [PMID 26496610]; SMARCE1 (IntAct/BioGRID) [PMID 30886144, 32296183]; SNAP29 (IntAct/BioGRID) [PMID 26186194, 28514442, 33961781]; SORBS3 (IntAct/BioGRID) [PMID 32296183]; SPAG5 (IntAct/DIP/BioGRID) [PMID 25416956, 26297806, 29892012, 32296183]; SPG21 (IntAct/BioGRID) [PMID 32296183]; SSX2IP (IntAct/BioGRID) [PMID 25416956, 29892012]; STAR (IntAct/BioGRID/HPRD) [PMID 12909641, 25416956]; STARD4 (IntAct/BioGRID) [PMID 32296183]; STMN2 (IntAct/BioGRID) [PMID 32296183]; STRN (IntAct/BioGRID) [PMID 27173435].
CCHCR1 interacts with STX11 (IntAct/BioGRID) [PMID 28514442, 30886144, 32296183]; SYCE1 (IntAct/BioGRID) [PMID 32296183]; SYCE1L (BioGRID) [PMID 32296183]; SYNE3 (BioGRID) [PMID 34079125]; TACC3 (IntAct/BioGRID) [PMID 32296183]; TADA2A (IntAct/BioGRID) [PMID 25416956]; TEKT1 (IntAct/BioGRID) [PMID 25416956, 29892012, 32296183]; TEX9 (IntAct/BioGRID) [PMID 32296183]; TFIP11 (IntAct/BioGRID) [PMID 25416956, 27107012, 29892012, 32296183]; TFPT (IntAct/BioGRID) [PMID 27173435]; THAP11 (IntAct/BioGRID) [PMID 27173435]; TPM1 (IntAct/BioGRID) [PMID 32296183]; TPM3 (IntAct/BioGRID) [PMID 25416956, 25910212, 29892012, 32296183]; TRAF1 (IntAct/BioGRID) [PMID 25416956, 32296183]; TRAF2 (IntAct/BioGRID) [PMID 25416956, 29892012, 32296183]; TRAF4 (BIND/HPRD) [PMID 12023963]; TRIM23 (IntAct) [PMID 30886144]; TRIM27 (IntAct/BioGRID) [PMID 25416956, 29892012]; TRIM54 (IntAct/BioGRID) [PMID 30886144, 32296183]; TRIML2 (IntAct/BioGRID) [PMID 32296183]; TSG101 (IntAct/BioGRID) [PMID 32296183]; TSGA10 (IntAct/BioGRID) [PMID 25416956, 29892012, 32296183]; TSHZ3 (IntAct/BioGRID) [PMID 32296183]; TUFT1 (IntAct/BioGRID) [PMID 27173435]; TXLNA (IntAct/BioGRID) [PMID 25416956, 29892012, 32296183].
CCHCR1 interacts with TXLNB (IntAct/BioGRID) [PMID 25416956, 29892012, 31515488, 32296183]; USHBP1 (IntAct/BioGRID) [PMID 25416956, 29892012, 32296183]; VPS50 (IntAct/BioGRID) [PMID 27173435]; VPS51 (IntAct/BioGRID) [PMID 27173435]; VPS52 (IntAct/BioGRID) [PMID 32296183]; VPS53 (IntAct/BioGRID) [PMID 27173435]; VPS9D1 (IntAct/BioGRID) [PMID 32296183]; WASHC3 (IntAct/BioGRID) [PMID 25416956, 28514442, 29892012, 32296183, 33961781]; WDR62 (DIP) [PMID 26297806]; WHAMMP3 (BioGRID) [PMID 33961781]; YEATS4 (IntAct/BioGRID) [PMID 27173435]; ZBTB16 (IntAct/BioGRID) [PMID 32296183]; ZFYVE19 (IntAct/BioGRID) [PMID 25416956, 29892012]; ZGPAT (IntAct/BioGRID) [PMID 32296183]; ZNF620 (IntAct/BioGRID) [PMID 32296183]; ZNF629 (IntAct/BioGRID) [PMID 32296183]; ZNF655 (IntAct/BioGRID) [PMID 32296183]; ZNF774 (IntAct/BioGRID) [PMID 32296183]; ZWINT (IntAct/BioGRID) [PMID 32296183].